branched-chain amino acid catabolic process
Dictyostelium discoideum, Gene Ontology annotations

The chemical reactions and pathways resulting in the breakdown of amino acids containing a branched carbon skeleton, comprising isoleucine, leucine and valine.

Identifier: GO:0009083
Synonyms: branched chain family amino acid breakdown; branched chain family amino acid catabolic process; branched chain family amino acid catabolism; branched chain family amino acid degradation
Parent terms: is a amino acid catabolic process; is a branched-chain amino acid metabolic process; is a carboxylic acid catabolic process
Child terms with annotated genes: L-isoleucine catabolic process (3); L-leucine catabolic process (6); L-valine catabolic process (10)
Aspect: biological process
Evidence codes: IBA biological aspect of ancestor; IC inferred by curator; ISS sequence or structural similarity

Genes annotated directly (2):
- bkdA (3-methyl-2-oxobutanoate dehydrogenase): acts upstream of or within, IC | involved in, IBA
- bkdB (3-methyl-2-oxobutanoate dehydrogenase): involved in, ISS; IBA

Further genes annotated to more specific terms (16):
acad8 acadsb auh bcaA DDB_G0267598 DDB_G0267600 DDB_G0269756 DDB_G0287741 hibA hibch hmgL ivdA lpd mccA mccB mmsdh
